Organism: Homo sapiens
Source: ChEA3 tissue library, circulatory
Content: genes co-expressed with the factor in samples of this tissue

Co-expressed genes (300):
SLC25A33, CYP27B1, NKRF, NIP7, BRIX1, NOL7, YRDC, ARPC5L, BID, PALB2, C18ORF21, RPF1, RRP1, DKC1, BTG3, SLBP, PDCD2L, RSL1D1, ZNF600, DNAJC8, RP1-228P16.1, DNAJB6, WBP11, SHLD3, COPS3,
UTP4, ABT1, NXT1, ZNF354A, DNAJC2, NSUN2, C16orf46, MREG, NOL11, RABIF, SPAG1, TNF, DDX27, NOP56, GTPBP4, MED10, IRF5, PNO1, SETD9, TMEM126A, SDHB, ENDOU, SLC25A13, CENPV, GTF3A,
TAF9, RSPH4A, SUPV3L1, SGF29, MT1M, RNF114, ZNF256, UBIAD1, TDG, DHDH, YTHDF2, CNTF, EIF5, MT1F, DDN, HNF1B, CCT2, UBE2FP1, PTPMT1, GNL3, DUSP12, TAF4B, ZNF473, SYT8, HNRNPAB,
TMEM70, UQCRFS1, SLC3A2, RP9, EMG1, POP4, IL36G, ATXN7L2, NDUFAB1, FAM209A, ATP6V0B, TTC4, RNPS1, RP4-635E18.9, BRD9, DLX1, DDX28, LTA, NOC2L, NOP58, AUNIP, NGDN, SEC11C, OSER1, NOP2,
RP11-501C14.7, DHX35, LYAR, PMAIP1, RHEB, ABCF1, CGRRF1, CCDC12, RPA3, DUSP9, POLR1C, PDSS1, KRT17, TM4SF19, DBNDD2, HUS1B, MT1XP1, ZIC2, NDUFB4P11, BATF3, SPDEF, ETF1, FAM241B, RHEBL1, RPP21,
TRMT61A, RMC1, NDUFS3, PSMC3IP, OVOL1, HSPA9, DFFBP1, PITPNA, CTAGE8, NPFF, TRIM36, NBEAP3, ATAD3B, PRDX1, AATF, FAM81A, SYP, IER2, EGR4, GNL2, CLDN9, SDF2L1, GRWD1, RIPK4, AP000580.1,
CTC-455F18.3, CHRNA5, ZNF296, TFB2M, NCBP2AS2, SERTAD1, RELB, DDX31, PPP1R8, PDRG1, USP43, ING2, MANEAL, PSMA7, PTRH2, TMEM147, EIF4A3, ZFAND2A, BRD7, SNRPA1, PAX2, RRP9, KCMF1, LRR1, MT1P3,
GPRC5D, GPKOW, ZBED2, UPF3B, MRPL47, ZNF593, CYP4F29P, NFKBIE, BUD23, HENMT1, EBI3, EIF1, ENTR1, RP11-55J15.2, RHEX, NUFIP1, ACOT4, TIPIN, CEP72, CCT5, RP11-848P1.7, SFMBT1, CSRNP1, ZNF860, VCPKMT,
CDC42BPG, PPIF, MRPL32, CCNO, TP73, CA10, PSTK, GPR3, NOTUM, DNAAF2, UGT2B7, UXT, SEPTIN14P12, SNRPB, DHX37, GALR2, NEURL3, PLS1, RIPK1, CTAGE4, BEGAIN, MND1, WDR12, WDR5, ZBED10P,
CSPG5, RPS6KA1, DDX21, SSRP1, RBBP8, LARGE2, HES6, ADM5, KLF10, RBM11, BAZ1A, PSME2, MNX1, CABYR, ZNF778, NOP16, HMGB2P1, CRIP1, MRPL21, PPIH, S100A2, IDH3B, TINAG, EPHA6, TERT,
KIRREL2, ARHGAP8, ZBTB2, GUCA1B, RP1-34B20.4, POLE3, DNTTIP2, RAB5IF, BAG1, ACTR5, MATN4, UCHL3, NFKBIB, NOL10, NUBP1, NMD3P1, DHRS7B, STOX1, MRPL36, MISP, GLA, CAPSL, TIGD3, GLRX3, PPP1R15A,
NCOR1P1, IFNLR1, C19orf48P, HMGB1P3, GLOD4, BRD2, DISP3, TRMT6, HOXD11, NELFCD, NMB, PNPT1, CATSPERZ, TRAPPC2L, PRR5-ARHGAP8, GPATCH4, NXT2, PHF21B, SHLD1, C1QL1, CTD-2124B8.2, TRAF4, RP13-685P2.7, GGNBP2, NUDC

Transcription factor: E2F6 (E2F transcription factor 6)
